Disease: hydroxykynureninuria
Species: Xenopus tropicalis
Database: Alliance of Genome Resources disease annotations
Description: An amino acid metabolic disorder characterized by impaired tryptophan metabolism resulting in high urinary excretion of kynurenine, xanthurenic acid and 3-hydroxykynurenine that has material basis in homozygous or compound heterozygous mutation in the KYNU gene on chromosome 2q22.2.
Identifier: DOID:0112257
Synonyms: kynureninase deficiency; KYNURENINASE DEFICIENCY, PARTIAL; xanthurenic aciduria
Parent terms: is a autosomal recessive disease; is a amino acid metabolic disorder
Evidence codes: IEA electronic annotation

Associated genes (1):
- kynu (kynureninase): implicated via orthology, IEA based on KYNU (Hsa)
